# BACH2

Organism: Homo sapiens
Source: Harmonizome dataset JASPAR Predicted Human Transcription Factor Targets 2025
Set type: transcription factor
Association: target gene-transcription factor associations predicted using known transcription factor binding site motifs
Measurement: association by computational motif search

BTB and CNC homology 1, basic leucine zipper transcription factor 2.  (NCBI Entrez Gene Database, 60468)

Genes (2500):
H4C15, H3C7, H2AC11, RUNDC3B, RGPD3, AKAP17A, ZKSCAN3, ADH7, AKR1C1, SLC38A1, FAM25G, NLRP4, GYG2, XAGE1A, CHGA, OR2T5, CABP5, PNKD, CDH19, SULT2A1, IL31RA, GBP7, SOCS4, ANKRD22, NUP35,
UBE2E3, OR2B3, ZNF547, PMPCB, NFIA, ENOSF1, FSTL5, ENTHD1, PBOV1, DHX34, NTS, FBF1, RNF148, SPX, RNF212B, VPS72, DUT-AS1, UBE2A, TRIM6-TRIM34, CLCA2, TPRX1, CD163L1, RNASE12, POLR1B, LSMEM1,
VEPH1, SSU72L5, IL15, ITGA10, OR4F6, PRR32, OR5AS1, IL3RA, MPZ, GTF2IRD1, CDC73, KRT28, ZC2HC1B, SPDYE2, DRAXIN, SFTPA2, SPDYE2B, DNAJC5, AKR1C2, UGT2A1, GPHRA, TTYH1, PLPP6, CXXC1, ABCC2,
DEFB103B, OSGIN2, CHAMP1, LILRB4, SOAT2, OR14A2, IFNA7, NDRG4, OR13C2, CLEC1B, PCNX4, XPOT, TBC1D3G, BTNL3, MPP7, PACRGL, RIC3, CPA4, GUCY1A1, RGS18, PP2D1, ZNF705A, C3AR1, FAM110A, ZFX,
SMCO3, SPDL1, INSL5, HTR3A, ACTBL2, LELP1, ZNF713, CRIPTO3, MRPL37, PXDNL, SPATA16, PITRM1, PRAMEF26, CXCL10, OR13C9, GPR149, CD300E, SPANXN1, RNASE6, PDE4C, TMEM17, SCGB1D2, RNASE1, SLC22A7, OR6C6,
DHDDS, CLDN25, NLRP8, PRPS1L1, IFNA6, SPDYE1, ITGA2B, IDO2, LRRC2, LRRC74A, ASDURF, UGT2B15, LRIG3, GTPBP6, ANKRD20A1, IL17F, ROPN1B, PPIAL4E, MMP12, N4BP3, MS4A3, LYG1, ZNHIT1, OR4F17, ANGEL1,
PRAMEF20, PRAMEF6, AGR3, ETDC, BCL2A1, GREM1, PCDHA6, SRRM5, HNRNPCL4, KIAA1210, FABP9, DTD1, SOS1, SNX15, POLG2, HEATR4, MMP27, HTR3E, P2RX7, TREML4, OR11H7, IFTAP, FGL2, OR7C2, HRNR,
CHD1L, CEACAM1, RNASE7, ITPRIPL1, ZNF24, KRTAP20-1, RBAK-RBAKDN, OR5D14, S100G, GPD2, HYAL4, HLA-DQB2, CNDP2, KCNN4, MPV17, CHMP4B, OR4C46, TMEM81, GDNF, SMR3B, TIMM10, MRAS, HTATIP2, KCNV2, TAF11L11,
MACC1, OR51E1, THUMPD3, SRGAP2, F2RL2, RNF7, SCYGR4, PBX1, KRTAP9-4, NME2, PMEL, C1D, COPS4, ANKS4B, DDHD2, DNAJC10, SULT4A1, PTGFR, TOMM40, RERGL, PRR20E, USP17L2, USP17L7, ABCA8, GRINA,
ASB15, CCL8, CEP85L, BBS2, RGPD1, TRMT9B, ZFHX3, SOAT1, ASPSCR1, DUSP28, GAGE12B, DAB2, OR10H3, TCEAL7, SNX10, SERPINA6, FFAR2, NEBL, CLEC6A, IFNA16, LUZP1, PDCD1LG2, SPATA31D4, SPATA31D3, UBE2NL,
OR6K3, TBC1D3I, SCYGR2, OR52D1, OR13C5, CEACAM21, CPA5, OR2M7, CDK8, CSF1, SIRT4, IL31, CLNK, ANKFN1, ITGB5, TINAGL1, LARP7, REG3A, KRTAP19-4, NUGGC, OR4F15, IL36G, DCBLD1, SPATA7, TAAR6,
ZNF185, LRRC53, TPRX2, PSG8, NR5A2, PRNP, KLHL8, DTNA, RAB11A, PADI1, TRIM49D2, FGB, PFKFB2, OR56B1, KRTAP5-11, BCHE, TNFAIP6, CAMKK1, TCEANC, EMCN, ACOD1, OR2T6, DMBT1, KIR3DL1, FMO4,
CYB5R2, AIF1, TSGA13, MRPL13, PATE2, SCGB1D4, LRRN4CL, MRPL41, DRC8, CCDC54, ASMT, TRIM51G, SCYGR3, SLC44A5, P2RX3, DYNLT3, GPX8, ANKRD61, PROCR, TOX4, LRRC69, DEFB136, OR52I1, CD22, CD109,
PROC, DNASE1L3, ZNF146, OR5T2, CHRNB3, ZNF281, SPATA24, SPINK6, DSPP, WDR13, EHBP1, KCNE2, BMP10, OR4D6, ATXN7L3B, MBNL2, OR4K5, CADPS, ERAP2, STATH, IFIT1, OR5AL1, ADAMDEC1, TRAPPC8, TMPRSS4,
TAS2R60, PSMC2, WWTR1, SPINK13, TAFAZZIN, SSU72L2, SSU72L1, SSU72L4, PCDHGA5, TRPA1, FAM216B, DPEP2, MARCHF2, VN1R5, KCNA2, ZNF22, CENPS-CORT, CORO7-PAM16, RFLNB, PTRH2, HERC6, ACP2, CLIP4, CA1, ZNF587,
UGT2B10, TET2, CRLF2, SGK3, IRF2-DT, ACR, CSNK1G3, CYP4Z1, ZNF714, KIF20B, PLAC8L1, CTSV, NANOS3, PYDC2, DIDO1, TBC1D3K, TBC1D3E, UNC80, DEFB116, MMACHC, PRAMEF9, OR10X1, TNFSF13B, ATP1B4, OR2T7,
CASP14, NACA2, INPP1, ZNF771, STS, TP53RK, SH3GL2, LY6E, KLHL42, TAS2R42, BTBD19, CYTH4, VTA1, ISCA1, ST6GALNAC1, ATOH8, ZGRF1, COX15, LBP, OTUB2, OR1L4, ATAD1, SCGB1D1, ATG101, TAC4,
VKORC1L1, SERPINA9, THSD4, SERPINB8, KRT31, SPINK7, PDE4D, CCL4, MGAM, SP8, SPANXB1, CAPN7, SPANXA2, DESI2, CCDC178, SFTPB, LSG1, KRTAP2-2, MICAL2, RO60, OR10G7, FPGT-TNNI3K, BCL11B, IL3, OR4M2B,
CCN4, RNF11, VSIG2, NUDT19, ALKBH7, SLC6A20, SLC22A10, IFNA10, NOL6, GAPDHS, CLK4, RHOJ, OR2J2, PCSK6, SLC17A8, ODF4, IFITM2, SPTLC3, NLRC4, MYADML2, CHURC1-FNTB, TMEM140, DLC1, UNC45A, SYNGAP1,
CRK, CEMIP2, TMA7B, MAGEB2, GJD4, HFE, PTPN11, FZR1, CD180, MS4A10, FAABTP, GCSAML, BEST4, CLDN2, RAMACL, IAPP, SLTM, OR1A2, UNC45B, TRAM1L1, COL9A1, RUNX2, ASB17, ULBP2, UGT2B28,
KRTAP9-8, RAB2B, CYB5B, TAC1, KRTAP19-8, CCL15, CEP78, ATP10B, HINT1, TMEM254, CHPT1, OGT, KLRC4-KLRK1, XCL1, YJU2, SH2D1B, HSD17B13, P2RY8, BPIFA3, SPATA6L, MFAP4, SYNE2, ZIM3, MOGAT1, MFAP2,
MYO3B, VAC14, CLVS1, SLC25A46, NPSR1, HTR3D, SPZ1, LILRA5, TRIM9, PRMT9, PPP1R1C, NWD1, PILRA, HBZ, ZNF41, CLDN12, PCDHB15, SLC9A1, TAF11L7, INHBE, GZMB, OR2A12, S100PBP, GARIN1A, TMEM156,
SLC16A9, ERC2, NQO2, PRRG4, MAGEB1, PCMTD2, OR4K2, OR10K1, B4GALT3, MNDA, ASB14, MUL1, IL33, SFT2D2, CYP3A7-CYP3A51P, ADAM18, OARD1, IL9R, ARSF, CLEC3A, ZNG1F, MAGEB5, CHCHD2, ARMCX5-GPRASP2, IL26,
SRBD1, TRPC1, PCDHA13, MTM1, THOC1, HHIPL2, MIURF, IQCJ, PMCH, CDC42EP1, IL32, SPDYE8, LRRC19, ZAN, OR52A5, WBP2NL, ABCA9, GSTA1, CD300LB, ERICH6B, OR13F1, SCIMP, TMEM244, RPS10-NUDT3, MS4A5,
HLA-DQA1, PRSS38, CARD6, CCDC174, ZNF429, ZNF268, AMPD1, KRTAP6-3, RAB43, PSMB6, RPL14, TMIGD3, NLGN4Y, GIMAP1, GIMAP1-GIMAP5, NAP1L5, ST6GALNAC5, HECTD2, SERF1A, SERF1B, H2BC4, HECA, MYO1A, CSDE1, SLC36A2,
PRAMEF7, LSM6, TGM3, IFNA14, FOXR1, ADGRF1, MICALL1, H2AB2, ISX, ZNF543, IQCF1, ZNF217, HEXIM2, VGLL1, TLR4, PRDM2, STMN4, SLMAP, REG3G, BZW2, ABRAXAS2, RANBP17, SCPPPQ1, OSTN, EFCAB3,
OR10H4, RPA3, EIF5AL1, TNFRSF11B, CASR, OR2G3, TAS2R19, SULT1E1, ERCC6L2, THEMIS, MAP3K20, OR10H1, NOX1, OR52E5, FATE1, EXOSC3, AMOTL1, RAB33B, CPB2, KCNJ1, PSKH1, BMAL1, KRTAP6-1, OR9H1, REP15,
OR7D2, GLMN, RASL10B, FAM177A1, NEK7, BPY2B, BPY2, PATE3, TMPRSS7, GJA10, ACOT1, LCN9, OR6A2, BBC3, ZFC3H1, PINX1, MAGEL2, TOM1L1, SBK3, ARL11, LPXN, DNAJC6, ZSCAN4, TMEM106A, SLC26A7,
NOLC1, TOM1, FGFBP2, EPC2, OLAH, AGXT2, BIRC3, FAM184A, PCED1B, AADACL2, TAS2R4, CDKL3, BET1, GABARAPL1, NPIPB12, IGBP1, RND3, ABCB4, OR11H1, OR11H12, H2BC15, CABCOCO1, KRTAP19-1, GPR32, TAAR2,
KRTAP21-2, RBPJ, TRIM22, OTOA, FRMPD2, CRX, GDAP1L1, RIT2, BBOX1, GOSR2, TMOD1, PORCN, INTS9, COQ7, MID1IP1, MUC22, KCNMB3, CHST7, PDE6G, NKAPD1, PRR5L, CCL4L2, KRTAP10-11, CENPC, BPNT1,
FAM90A10, FAM90A19, SPSB2, TBL1XR1, CNEP1R1, FAAP20, KIFAP3, AGMO, UBQLNL, OR4C6, MYOF, NLRP1, LTBP4, KRT20, CACNA1D, LGALS16, OR8K3, SPINT4, PRAMEF8, KRTAP4-8, DHRS9, UTP14C, FYCO1, DISP1, OR4K14,
PRDM9, SMIM30, NOL3, GALP, ZNF25, UBR3, OR51L1, SLC35B3, PPP1R27, IARS1, SLC22A1, USP48, MRPL40, CDC16, EQTN, IFT57, ZNF34, GALNTL6, OR7G3, FGFBP1, EPHB3, COL21A1, FUNDC2, FUT5, COX7B2,
SND1, LOXL2, ADH1B, CCR8, PAGE2, REG4, MEPE, POU5F1B, SLC36A3, CDC42EP5, SNRNP200, TAS2R41, GLOD4, MRM3, KCTD6, ARK2C, MAP1LC3C, SET, BMP4, ARMC12, KMO, KYNU, ARMCX1, LRRIQ3, FPGT,
CEP44, HLA-B, CCDC186, DNAH8, RBM3, HSD17B6, SIAH1, TSPYL6, NBDY, LILRA6, ADRM1, OR5T1, OR1D2, SEPTIN14, PATJ, PLEKHO1, LOC100996750, MAGEC3, NPS, CCDC149, ABRAXAS1, RCAN1, LGALS3, TTC24, FRMD4A,
EZHIP, OR2A14, OR52J3, UTS2, LRIF1, ASCL4, SLC25A41, IL27, TNIP1, STK31, HNRNPH3, LRPPRC, SORBS3, AKR1A1, CDH15, RPL36, KLF7, SCCPDH, HOOK3, OR10G8, GUCA1ANB-GUCA1A, LGALS14, RYR1, SNAP47, PCDHB13,
C1QTNF9B, OR5B17, GPR160, WNT16, MSI2, FGD6, AGBL5, CD163, IL18RAP, FBN2, FXR1, PCP2, OR8S1, PSMA4, BRMS1L, XAF1, GRID2, ID1, COA7, ARID5B, RNASEL, TM9SF4, CDH10, MPHOSPH8, FAM170B,
MLST8, RTF1, TMEM268, GIPC3, DEFB103A, ZNF234, MXD1, CELF5, SLC3A1, MINDY4B, WDHD1, DUSP12, OR11H4, IL13RA2, CSNK1E, ACOX3, CTAGE8, OLR1, GNB5, BDNF, GABRR3, LGALS12, ABCE1, TAFA2, MED12,
IBSP, ARSH, IL23A, ATPAF2, SMIM20, TEX264, SOD3, GOLGA8J, TRAK2, OR8J1, CSTA, ADGRG4, EVI2A, SCGB2A2, PLIN2, SELE, TFEC, ROBO4, RIMKLB, TAL2, IPO11, CR2, IFIT3, ANXA10, ZNF212,
PGC, ZNF165, TIRAP, OR1M1, TPTE, PRLHR, ZNF613, SLFN14, TP53INP2, ETS2, PRAMEF10, MKRN3, FASLG, TMC2, KLF18, RPS27, TTF2, WWC1, PSMD12, ZCCHC13, SCART1, RHOBTB2, DDR1, EPYC, PTS,
NEU2, CLRN3, URI1, ERLN, GET1, SLC15A5, ZNF845, ZNF302, SCGB2B2, ZNF578, RNF41, LCA5, CCNDBP1, SHBG, CPO, ZSCAN5B, ACSF3, KERA, TSNAX, ATP7A, PGK1, BCO1, UBASH3A, PRSS2, CNBD1,
PPIP5K2, GIN1, ACTN2, TAS2R39, MIPEP, PCDHGA4, MYOCOS, PRAMEF11, OR2L3, RPL10L, OOSP4B, NUDT10, KRT33B, C1QTNF2, DHX36, CARD14, AKR1B10, FLII, SSX1, PSAPL1, IL20, HSPB3, GRAMD2B, S100A4, S100A3,
APOBEC2, IFNA17, ZNF138, SEC14L2, AKAP9, RBL1, HNF1A, ITGB1, TRIM29, MYRFL, THBS2, SLC4A5, TNFSF8, NLRP6, FMO5, CXCL8, HERPUD2, PCLAF, TCTN1, KRTAP9-7, ADAM30, TEX50, TSPAN32, HOXA2, QTRT1,
LRP5, LINC02268, LDLR, PYHIN1, GPR34, CD36, SRPX2, COL10A1, FLG2, FPR1, TOMM7, PAGE2B, SPDYE18, LRRC28, TTC23, SELENOP, ATG9B, ALAS2, HPCA, CECR2, PKHD1, AP1M1, REEP1, MYSM1, KRTAP1-1,
SLC22A13, TTI1, RPRD1B, KRTAP5-3, ARHGAP33, CCAR1, HSD17B10, RUNX1, FCRLB, ERICH5, NHLH2, ATG7, ABRACL, RETN, CAMLG, RAB19, COASY, ZNF285, ELAPOR1, TRIM23, RRAS2, FCRL6, UGGT2, TMPRSS11B, MSANTD3-TMEFF1,
RNF138, NPIPB15, TRIOBP, LASP1NB, CNPY3, PRKAR1A, CLDN10, GRIPAP1, IFNK, SLC71A2, OR9I1, NFATC2IP, KRTAP13-3, GCNT1, AZU1, NCKAP1L, SGSM1, SMR3A, ANGPTL3, YEATS4, LILRA1, USP47, SLC38A8, SCARA5, OR2F1,
NAPG, ARG2, TTC39C, GOLGA8Q, PPP2CB, SPCS1, NUF2, MGST2, OR5H1, CDC5L, RD3L, ZNF354C, CENPW, DEFB105A, HNRNPA1L2, OR4N2, CCDC70, CSRP3, PCBP4, PI3, MRC1, IGSF6, RBM18, PLK1, TMEM144,
PKN1, TRIM58, ZNF562, INTS7, DTL, TMEM252, OR1J1, ZNF257, VIT, OR8D1, CARD16, PSMA8, GABPB2, SLC22A5, PTGDR, PSMA3, SYNPO2L, HBS1L, RHOQ, OR2A7, RPP14, HTD2, PSORS1C1, OR5H15, OR5M1,
HMGCS2, POLR2M, CREB5, OTX2, NDUFS8, LRRC70, ARHGAP11A-SCG5, PEX7, ESYT2, LMAN2, IWS1, GPR107, GKN1, DEFB105B, IMPG1, KCNF1, HSD3B2, FAM240B, RSKR, CFAP144, RAI1, TRIM40, CES4A, SRP19, IGFLR1,
SNX29, NPIPB2, RARB, YIPF1, APLP2, DKK4, PLG, KIR2DS4, CCL3, NRBP1, CYP3A5, C2CD5, TEP1, GPR65, CHEK1, SLAMF9, OR52R1, CNOT12, GCC1, BBX, CYP2S1, ELOF1, LCE3B, OR2B8, SAP18,
ANXA9, UBC, OR6C3, TMEM92, CCL13, RAD23A, GPR15, TYK2, KLRC4, OR52E4, SYT1, TRIM26, PRAMEF4, SLC8A1, SDC2, PABPC5, BCCIP, MCMBP, SEC23IP, TNFSF11, STRC, CDADC1, SPPL2A, LCT, BRIP1,
VN1R4, KLHL38, MTRF1L, KIR2DS2, LYSMD2, TMOD2, IL17RD, SSX7, TOR3A, IGFL3, SPINT2, PLPPR4, MRLN, MAP1LC3A, CLIC2, UBR2, SMC3, SERPINI2, GYPC, OR1L8, HSD17B3, PTX3, KRTAP9-3, TBC1D10C, IL24,
ERICH3, GUCY2C, ITIH2, ZFP91, TRIM43, NDRG1, ZFP37, SIGLECL1, WFDC9, DEFB128, VCL, CSNK2A3, MTMR2, GPAT4, PCNX3, OR2T4, BAG2, SCGB3A2, ARHGEF33, IGSF10, NOL12, PMS1, NIPSNAP3A, ATP10A, ZNF606-AS1,
APH1B, KRTAP9-6, ENKUR, HLA-G, RASSF8, UQCC2, KBTBD2, PHF24, SERPINA2, EPHA3, DGKH, DXO, LHFPL5, DEFB4A, TIPARP, SPEM2, MPP2, SLC7A13, SULT1A4, COA4, APOC3, TMEM272, THAP3, KRTAP21-3, LY6G6F,
LY6G6F-LY6G6D, IGSF11, TRIM39, TMEM178A, SKOR2, NLRP9, ZMYM4, ZNF460, GRIA1, NR1I2, ZCCHC18, GLTPD2, ATP5PO, PGAP1, MTBP, MED18, DNAJB6, RELB, DPH3, OXNAD1, G3BP1, TPSB2, COPS5, RNF168, AVEN,
CAPZA2, GCNT3, ALPK3, COL6A3, PEF1, NANOGNB, OR2AK2, TMPRSS11E, PM20D2, EXOG, OR4D1, ZNF157, HTRA1, SPDYE16, GBP2, RALGAPA1, STOX1, ATP5MGL, ZNF197, RAB40AL, STX19, MCTS2, BEST2, PWP1, PRIM2,
KDM4C, GMNN, TNRC6A, CDX1, SGMS2, OR4K1, NAB1, MMP7, KCNH5, HMBOX1, CSN1S1, SPECC1L, RAG2, UBE2Z, CAPN13, GSTA2, LPAR6, SLC4A2, SFRP4, MS4A6E, CYP1B1, MGAM2, RNLS, NCAN, HSD11B1,
KRTAP12-3, SLC30A3, OR5B3, VASP, GPR15LG, CD1C, CTLA4, CMTR2, SETD9, TMPRSS2, WBP11, APCS, LGALS8, OR5T3, CFAP161, SLC19A1, OR4N4, OR4N4C, HPCAL1, P2RY12, NFKBIZ, BRIX1, CUBN, TMEM67, THYN1,
FGF7, OR5P3, NUP107, OR8H2, SEMG2, SLC6A17, TAS2R9, BASP1, GGA2, DEFB109B, SMPDL3A, OR51B4, SPACA3, CETP, ANKRD44, CFC1, OR5AK2, ALDH1A2, TMEM125, LRRC66, APBB3, SLC35A4, ORM1, BPGM, PPP1R15A,
KIFC3, C1S, IL22RA2, FKBP3, PELI2, DUT, GPAM, LUM, CDH6, FAM151A, SLC25A27, CYP39A1, LRRC31, EME1, NRN1, RERE, DNAJC8, FAM236C, CCL5, TFE3, MRPS27, ORMDL3, SSU72L3, CHEK2, CACNA1C,
ANXA13, HPD, OR5M3, ERAL1, ETFRF1, RTTN, TCP11X1, ARL9, COQ10B, ZNF776, MRPL19, RNPEPL1, VCY1B, PALD1, RPSA, SLC22A14, TNFRSF19, ABI3BP, PCDHA7, RNPEP, MBOAT4, HTN3, H2BC12, H2AC12, CDC14A,
PTHLH, PCDHGA11, RNF26, BAZ2B, SULF1, KRTAP4-11, FGF10, RNASEH1, WASHC3, RBBP6, PRKDC, MCM4, CYBB, SMIM12, MYH15, ZNF581, ZNF580, LMOD2, PCDHA1, OR13H1, ARRDC2, ALG8, GPR42, SEMG1, TSSK4,
OAS3, LRGUK, TERB2, PYDC5, SMTNL1, ZNF420, HAUS5, SNAP23, ZNF106, CLIC6, FOXR2, SRI, SIRAL2, RUFY1, DCSTAMP, CLPP, UGT1A10, KRTAP4-9, SPDYE13, NBR1, CATSPER3, OR5F1, OR7A17, PLAC9, PIGG,
ZNF721, NUP155, LYST, RBMS2, SCN2A, GABRA2, CXCR5, OR2A2, SRSF3, CCDC91, RBM14-RBM4, VIPR1, CASQ1, CRADD, AARS2, OVCH2, VAPB, ZNF33B, APOBEC1, CCR3, NPIPB11, COBLL1, TAF11L2, STK11, OR5L1,
NT5C1B-RDH14, HRAS, GOLGA7, HDHD5, KBTBD12, AKNA, CLRN2, KLRC3, CLEC18C, SEC16B, TACC2, ZNF229, LY6S, BDKRB1, SCHIP1, SPEM3, ORC3, P4HA3, SLC19A3, SLC17A2, BSN, LMNTD1, STRIT1, SRSF8, PARP4,
SART3, FHL5, FAM216A, LIPN, FOXO4, LPP, PIWIL3, OR5AN1, BRPF3, ZFAND3, RAB11FIP3, PPIL1, KDM5D, ADAM32, PAIP2, TMEM14B, CDK12, CLEC12A, PLPPR2, GSTO2, BBS12, ERCC1, ATP6V1G1, TXNDC8, DDX11,
DPP6, GMCL2, NFKB2, SERPINB5, RHBG, CCDC32, OR14K1, USP50, NDUFS7, BRK1, RBM43, IFNB1, KPNA1, NDP, GET3, PCDH17, NPIPB8, EMC4, PRPF18, DCAF8, CRYGS, TRIM49, CRB1, EXOC4, TMIGD2,
SLC25A5, OR2T27, KLRK1, CEACAM6, ZNF184, ZFYVE16, PSME3, COX7A2L, MSANTD3, USO1, CYP4B1, CPA6, ARRDC4, PRPH2, CLEC4E, RAB37, DACT1, AURKC, DCUN1D1, ADH1A, RABIF, SPATA19, IPCEF1, VAMP7, MS4A14,
BAG3, ZFP64, COL5A2, RPEL1, PCDHB6, DCAKD, OPN4, OR56A4, SPEM1, TMEM247, NOX3, PCDHA4, SNAPC5, SACM1L, MAS1L, MYL7, RFFL, SPMIP2, LTN1, PRC1, GARIN5A, ZNF490, CERKL, EMC10, CST7,
SLC26A11, VPS11, TRIM75, TSC1, RPP30, PLEKHB2, TMEM35B, FBXW8, VCX2, VCX3A, HPS5, GAN, CFAP44, NPRL2, CBR3, FDX2, OR5W2, UBE2B, PKD1L2, SENP2, ZNF511-PRAP1, GRIA2, APOL3, MGLL, DCTN4,
OR2C3, SAV1, C1QB, SLC18B1, AKAP12, ATP13A4, CRNN, S100A12, ANXA8L1, OCIAD1, SLITRK6, CASP1, CHD9NB, POMGNT1, HLA-E, EIF2S3B, UBA5, POGLUT3, KRTAP19-5, CBL, BCO2, FKBP4, ZNF133, STX11, ELOVL5,
SLC36A4, CCL14, OR2G2, MFN1, FAM178B, CTCF, LANCL3, SLC13A4, CCDC144A, SMARCD1, GSDMC, GNG2, PRPF8, TRIM51, TMEM39A, POGLUT1, IL12RB2, SDR42E1, GTF2E2, ZNF226, CD37, IFNA5, FER1L6, CALR3, OR4C11,
ODAM, LZTS1, RBM34, RPL6, NBEAL2, MRPL33, CCR1, BPIFA1, SLC25A36, EXT2, MAP4K5, IFNAR2, LYSMD3, TRMO, KRT8, HEATR5B, GPATCH11, PLIN4, DYNC2I1, SYT12, RBM10, GLS2, MZB1, TECR, IFNA2,
PARM1, PCSK9, TRMU, DSCAM, HLA-DRB1, CALCB, SGPP2, OR8G3, KCNA10, STMND1, CLCA1, VCF1, ZC3HAV1, PDHA1, STK38L, EAPP, DGKB, KRTAP2-3, OR2H2, ARL14EPL, OCA2, ANAPC7, QTRT2, SPDYE6, TRAPPC6A,
CYP4A22, SMAD4, RBM33-DT, ACTL7A, OR2T1, NUP214, LPL, ITGA6, ARHGAP44, QPCT, TAGLN2, DEFB108B, LMOD1, CATSPERT, FDPS, CTSS, DDI2, LIMK1, NDUFA5, TMEM33, CDR2L, OR4X2, CRNKL1, SMLR1, NFKBIL1,
ATP6V1B1, OR10R2, NDUFB4, TGIF1, KRTAP9-1, SLC39A8, MRPS35, SPECC1, CST9L, ZNF345, NRAS, LDHAL6B, SLC35B4, SETD1A, EFHD1, BCL2L14, GPR3, RGS7BP, RPS28, MYT1L, MCMDC2, FAM170A, OR4C13, JCHAIN, NR1H3,
STT3A, CX3CR1, NNT, RFXAP, MAGOHB, KRT79, RTN4R, TCF7L2, IRGQ, HOMER2, RAMAC, STXBP5L, MX2, RHBDL2, GALNTL5, MINAR2, FAM110B, PPIAL4D, PPIAL4G, PPIAL4H, KRTAP21-1, CCR2, PLD3, NAGPA, RAB34,
VPS28, SNX30, XAGE5, IFNA21, MYL1, C1QTNF3, ABCG1, ZNHIT3, TEX13D, INTS8, ODF1, SEC23B, TMEM8B, SNPH, HABP2, DAOA, MANSC4, FMR1NB, DDIT3, VTI1A, RASGRP3, IL36RN, TTK, SPMIP9, TRIM77,
FANCM, RAB11FIP5, OR4N5, GRXCR1, TBC1D3L, PCK2, DUXB, PBLD, GID4, RNF10, OR10V1, OR9G9, NEK1, AOPEP, AREG, GOLGA6A, CCDC39, FRS2, PFN2, PZP, DCC, ADGRG3, HSFY2, TIMM50, FOXK2,
KLK8, TRAT1, RNF180, ANXA1, EEF1B2, NDUFS1, RPS8, SLC10A5, OR52N4, ZC3H11C, TRMT44, NEIL1, BUB1B-PAK6, GTPBP8, RANBP2, RPTOR, IL22RA1, OR4D9, CD200R1, STK17B, OR56B4, CRTAP, NDST4, LILRB1, METTL13,
SLCO6A1, CLCA4, IL1B, LCE2D, AXDND1, VDAC2, EXT1, ELK4, SPTA1, KIF16B, TRIP4, WDR43, FBXO47, BLCAP, GPR119, IZUMO1, ZNF589, ACP5, CCDC190, DDA1, KRTAP13-4, GPR6, FLG, DKC1, ITGAD,
TNS4, USP6, SEM1, RABEP2, SPAM1, PMFBP1, SERTAD2, PYDC1, GM2A, FUT3, DEFB129, DGUOK, RABGGTB, RNF185, SOX7, CSAG2, ORM2, ARSI, CST9, KIRREL2, NPPA, NLRP3, KLC3, ZNF770, LAIR2,
KLHL4, IFNA4, RLF, LRTM1, ZNF528, REG1B, SMCO2, RBP7, APOA2, DCN, KLHL15, TMEM191C, GPR151, IL36A, SIAE, OR6V1, STYX, PCSK1, GLYATL2, CCDC157, OR2T11, NAT10, LCE1A, OR10A4, STON1-GTF2A1L,
HMGB4, ANKRD55, MAGT1, STING1, OR10AG1, SERPINB7, UTP25, NELFCD, IL13RA1, NEK10, DNMBP, MORC2, TEX12, DEFB131A, LIFR, IL2RG, DNAJC15, MRPL55, SPATA2, MAST2, AMER2, KCNV1, CLDN6, CSRNP3, RNASE9,
TMC1, IQCF6, CD300LD, CCL19, ODAPH, ACY3, NUP58, OR1K1, ZBED1, DHRSX, RAB44, ATG4D, PCMT1, RRP1B, CCER2, ZNF532, MMAB, PLAT, SLF2, SMARCAD1, SNRNP40, RPL26L1, UPRT, VNN1, GNA15,
HDAC11, OR6C65, CHORDC1, NTMT1, TBC1D12, TAFA4, ZNF260, FANCD2OS, WFDC6, OR8D4, ZEB1, NPIPB7, DOT1L, WDR83OS, ZBTB35, GKAP1, OR5K4, POLE4, RAB9A, CNOT6, ATP6V0A1, RAB26, BLOC1S1, PCDHGA1, RPN2,
OR2L5, ASGR2, PHEX, NAT8, SPATA31G1, TMEM150B, RSPH14, SUPT6H, GARIN3, NIF3L1, PPIL3, TNMD, F8, HSPB7, OR4M1, RPL3L, MPV17L, DEFB131B, SLC68A1, AMELX, ATAD3B, UBXN4, SNRPC, BICRA, CLEC4M,
LDHB, KRT10, NRXN1, ADAMTS6, CLEC7A, RTEL1, STMN3, POLA2, YWHAQ, ECSCR, LMLN, DRC9, MAPRE1, HRH4, MDFIC, OR52I2, MGP, DDX27, RBBP8, CAPZA3, PLCZ1, ABCA10, BRWD1, SPMIP10, DCTN6,
LETM2, FA2H, SPATS2, FERMT3, TM2D1, PRMT3, DEFB134, TNFRSF10D, SKA1, OR4K13, C5AR1, AKAP14, HIC2, ATP6V0E1, MRPL45, KLHL40, CENPQ, MMUT, OR52L1, NMNAT2, TRNAU1AP, NME1, PIGU, GPR87, PCDH10,
TMT1B, USP43, DNAAF19, MAN2A2, CHI3L1, DNPEP, CD70, PVRIG, UBE2D4, URGCP, RNF141, CTSW, KRTAP9-2, YAE1, TRIM13, TMEM223, FKBP11, NSUN3, DHFR2, CFHR4, FSD2, GPR141, EFCAB13, PRMT8, COX7A2,
INO80B, NMUR2, TBC1D26, LAG3, PLAU, NDUFB9, OR51T1, GOLGA8T, GOLGA8N, GOLGA8H, TMEM63C, PIK3C2G, CDK10, CDC42SE1, ASB16, BABAM2, GALR3, SLITRK5, INSIG1, ATPAF1, PRAMEF17, KRT32, CCL23, RGS2, NLGN3,
SERPINB11, TEX47, ACSS2, MAGEA10, HRCT1, PKIB, SERINC1, RGL4, GTF2H2C, ETDB, ATP1A4, OR3A1, PTPMT1, SPATA31D1, ANKRD40, KDSR-DT, CCDC187, CCDC160, MYL5, MMP13, TSKS, CREB3L4, DAZL, SEMA4C, ZNF485,
DEFB130A, DEFB130B, FAM167B, AGFG1, CNRIP1, GOLGA6L22, GOLGA6L25, HSFX3, HSFX2, CHIC1, CCDC81, ESM1, USB1, STOML2, BLOC1S3, TPBG, IL17B, SPACA5, CCNB3, PCDHA9, CBLN2, GIMD1, HHATL, DMD, TSPAN15,
HELLS, ANO10, MRAP, CCL3L3, CTSF, GHRL, ZNF627, HOXC10, ATP6V1E2, ASRGL1, FCGR1A, SETD7, TUBB3, BEND2, ACBD6, OR1N1, ERVV-2, GORASP1, H3-3B, DNAJC7, C1QTNF1, JADE1, SERPINA12, SCN1A, SAA2,
LZTS2, GP6, DPY30, KCTD5, SPDYA, CYP19A1, SLC2A9, TRPC6, EIF4A3, MTCL3, UCHL3, COMMD6, VAV1, AGXT, SCRG1, CD101, ITPKC, OR8B2, SMG5, TMEM79, DLEC1, TNFAIP2, ESRRA, USP44, ANTXR2,
STK4, SNTB1, DCAF4L2, SNRNP35, SFTA2, UGT2B4, COQ8A, RBFA, MUC2, OR2B11, HSBP1, FAM90A1, OR51E2, OR51C1, TRAF1, LSP1, SCYGR7, LNX1, SLC25A15, RAB14, SEMA6D, ICE1, CPXM2, SLAMF7, NOP56,
PLP2, TMEM209, DEFB135, FGF13, MAPK1IP1L, IL19, DCK, KRTAP9-9, YPEL5, ST18, SPAG11A, LMOD3, REG1A, FABP3, FGF1, PROK1, LNC-LBCS, ZNF559, RGS22, DAG1, ST8SIA5, EIF4B, QDPR, ZKSCAN2, ST6GALNAC2,
DCLK2, MICALL2, GALNT5, CREBRF, BCR, CEP295, SPRR1A, PGAP3, TTR, ENGASE, ERP29, OR13D1, ACRV1, EHD3, CAPN14, CD207, RPSA2, DLX4, DNAH1, UGT3A1, ATP13A3, CEP85, TAS2R1, NTPCR, RBSN,
TMEM260, KRTCAP2, PRKD2, SNTB2, APEH, OPN3, GBP6, FBXO8, SNRPE, SPATA21, HSD3B1, CES5A, UBAP1L, PPP2R2A, FAM237B, LY96, KRT4, LRRC15, ARTN, UFC1, GOLGA6L2, IFRD1, OR1B1, FAM246C, ZNF548,
NR1I3, MPP3, KCNK4, RHOD, DUSP14, EPX, YY2, CD27, TTC21B, OR4Q3, RESF1, WWOX, GOLM2, SFI1, CNKSR1, SEPTIN4, AQP2, TMEM102, SPPL2B, LSM7, SPANXN4, RAB36, SGCA, TASOR2, MRO,
SETD4, SPANXD, BLTP2, ZG16, EFNA3, ICOS, MPP4, SLC25A42, TM4SF19, FNDC9, ARHGEF26, MANEA, GGTLC3, DNAJA3, RAB1A, SF3B5, ZBED8, KRTAP10-12, SEPTIN7, PILRB, ARMC3, ZNF561, FAM246B, MSR1, LIMD1

Link: https://ncbi.nlm.nih.gov/gene/60468
